glycogen metabolic process
Canis lupus familiaris, Gene Ontology annotations

The chemical reactions and pathways involving glycogen, a polydisperse, highly branched glucan composed of chains of D-glucose residues in alpha-(1->4) glycosidic linkage, joined together by alpha-(1->6) glycosidic linkages.

Identifier: GO:0005977
Synonyms: glycogen metabolism
Parent terms: is a energy reserve metabolic process; is a glucan metabolic process
Child terms with annotated genes: glycogen biosynthetic process (13); glycogen catabolic process (18)
Aspect: biological process
Evidence codes: IBA biological aspect of ancestor; IEA electronic annotation; ISS sequence or structural similarity

Genes annotated directly (3):
- EPM2A (EPM2A glucan phosphatase, laforin): involved in, ISS
- UGP2 (UDP-glucose pyrophosphorylase 2): involved in, IBA
- PHKG2 (phosphorylase kinase catalytic subunit gamma 2): involved in, IEA; IBA

Genes annotated directly: involved in, IEA (8):
- GSK3B (glycogen synthase kinase 3 beta)
- PHKA2 (phosphorylase kinase regulatory subunit alpha 2)
- PRKAG2 (protein kinase AMP-activated non-catalytic subunit gamma 2)
- PHKB (phosphorylase kinase regulatory subunit beta)
- PHKA1 (phosphorylase kinase regulatory subunit alpha 1)
- PYGL (glycogen phosphorylase L)
- PHKG1 (phosphorylase kinase catalytic subunit gamma 1)
- PPP1R3C (protein phosphatase 1 regulatory subunit 3C)

Further genes annotated to more specific terms (22):
- GYG1 (glycogenin 1)
- ATG3 (autophagy related 3)
- WDR45B (WD repeat domain 45B)
- ACADM (acyl-CoA dehydrogenase medium chain)
- NHLRC1 (NHL repeat containing E3 ubiquitin protein ligase 1)
- GYS2 (glycogen synthase 2)
- PGM2 (phosphoglucomutase 2)
- NR1D1 (nuclear receptor subfamily 1 group D member 1)
- GYG2 (glycogenin 2)
- ATG2A (autophagy related 2A)
- GBE1 (1,4-alpha-glucan branching enzyme 1)
- GYS1 (glycogen synthase 1)
- AGL (amylo-alpha-1, 6-glucosidase, 4-alpha-glucanotransferase)
- STBD1 (starch binding domain 1)
- RB1CC1 (RB1 inducible coiled-coil 1)
- ATG12 (autophagy related 12)
- PYGM (glycogen phosphorylase, muscle associated)
- ATG2B (autophagy related 2B)
- WIPI1 (WD repeat domain, phosphoinositide interacting 1)
- WIPI2 (WD repeat domain, phosphoinositide interacting 2)
- GAA (alpha glucosidase)
- PYGB (glycogen phosphorylase B)
